Organism: Mus musculus
Source: Gene Ontology annotations
Aspect: biological process
Evidence codes: IEA electronic annotation; ISO sequence orthology

Genes annotated directly (1):
- Stub1 (STIP1 homology and U-Box containing protein 1): involved in, IEA; ISO

GO term: positive regulation of chaperone-mediated protein complex assembly
Any process that increases the frequency, rate, or extent of chaperone-mediated protein complex assembly. Chaperone-mediated protein complex assembly is the aggregation, arrangement and bonding together of a set of components to form a protein complex, mediated by chaperone molecules that do not form part of the finished complex.
Identifier: GO:0090035
Parent terms: is a positive regulation of protein-containing complex assembly; is a regulation of chaperone-mediated protein complex assembly
Regulates: positively regulates chaperone-mediated protein complex assembly
